# regulation of mitotic sister chromatid separation

Organism: Macaca mulatta
Source: Gene Ontology annotations
Aspect: biological process
Evidence codes: IEA electronic annotation

Any process that modulates the frequency, rate or extent of mitotic sister chromatid separation. Mitotic sister chromatid separation is the process in which sister chromatids are physically detached from each other during mitosis.

Genes annotated directly (1):
- TPR (translocated promoter region, nuclear basket protein): involved in, IEA

Further genes annotated to more specific terms (46):
A0A1D5QZV0, A0A5F8A153, ANAPC11, ANAPC15, ANAPC5, ANAPC7, ATM, BUB1, BUB1B, BUB3, CCNB1, CDC16, CDC20, CDC23, CDK5RAP2, CUL3, DYNC1LI1, FBXO5, GEN1, HASPIN, IK, KNTC1, LAMTOR1, LCMT1, MAD1L1,
MAD2L1, MAD2L1BP, NDC80, NSMCE2, PLK1, PRAP1, PRP4K, RAD21, RB1, SKA1, SKA3, SPDL1, TEX14, TRIP13, TTK, USP44, XRCC3, ZNF207, ZW10, ZWILCH, ZWINT

Identifier: GO:0010965
Parent terms: is a regulation of chromosome separation
Regulates: regulates mitotic sister chromatid separation
Child terms with annotated genes: regulation of mitotic cell cycle spindle assembly checkpoint (18); positive regulation of mitotic sister chromatid separation (14); negative regulation of mitotic sister chromatid separation (23)
